Gene set: protein oligomerization (GO:0051259)
Species: Caenorhabditis elegans
Database: WormEnrichr library Coexpression Predicted GO Biological Process 2018
Set type: genes predicted for the term from their co-expression with genes already linked to it

Genes (200):
szy-4, cex-1, sma-4, ctns-1, srh-271, fat-2, fat-3, nmrk-1, rpl-34, cpg-1, oma-2, cyp-34A9, cal-8, F55C10.5, slfl-5, lip-1, ins-7, sqv-2, ima-2, srh-59, adh-1, F25B4.7, ikke-1, Y43C5A.3, T07F8.4,
dlc-2, vacl-14, cpx-1, cyp-37B1, C01F1.6, xpa-1, elt-4, C32D5.11, lsm-8, bath-44, edc-3, gfat-2, nish-1, iscu-1, K04C1.5, rme-2, madf-8, puf-5, nlp-7, srh-291, D2030.2, fic-1, pigo-1, odr-8, C07H6.2,
E02A10.3, rab-39, mex-6, F26F2.7, T23G4.2, acly-2, lin-45, AH9.4, tag-296, nape-1, F25E2.3, psf-2, sqv-1, ins-17, spp-5, mex-1, kca-1, cyld-1, lem-3, scrm-4, moc-3, ptr-2, let-99, clec-7, C18B12.4,
tli-1, ipla-1, cln-3.2, scrm-1, swah-1, gon-14, cdc-7, tmem-218, hxk-1, cri-2, hint-3, exos-2, such-1, zyg-11, gla-3, ZK632.4, sod-4, mxl-2, F54B8.4, exos-3, spn-4, lys-7, rde-4, tat-4, skr-3,
math-38, kgb-2, vamp-8, fbxl-1, imp-3, acl-2, puf-3, C38C3.4, lgmn-1, rde-3, hen-1, F53A9.8, lgg-3, K12D12.5, bec-1, blos-1, C32E8.9, sar-1, hpo-9, ooc-3, elli-1, rps-19, twk-23, puf-8, T24C4.5,
gly-13, spe-39, lec-8, ZC266.1, unc-57, srh-68, alfa-1, spp-2, dlc-3, rbg-3, lst-4, pigt-1, cki-2, swt-1, him-3, asp-6, daz-1, abi-1, snt-6, T03F1.12, lin-11, ets-9, Y51A2D.13, serp-1.2, sqv-5,
dab-1, chin-1, C30B5.2, rml-1, nos-1, flp-21, lin-23, cal-2, C01A2.4, clc-1, tdc-1, dph-3, chl-1, pgs-1, algn-11, cpar-1, sand-1, B0563.7, acl-3, ins-18, F26A3.4, R07E4.3, Y32F6A.5, rab-5, cex-2,
sro-1, atx-3, flp-22, spp-1, T09F3.2, F43C11.7, hrdl-1, pif-1, ZK973.1, rgef-1, nhr-112, zif-1, nud-2, syx-18, cyp-31A2, K03A1.4, F13D11.3, nlp-40, slc-36.5, dhhc-6, F59A7.2, egg-4, fzr-1, glp-1, nfx-1
